Organism: Homo sapiens
Source: Harmonizome dataset DisGeNET Gene-Disease Associations
Set type: disease
Association: gene-disease associations curated from genetic association studies
Measurement: genetic association by data aggregation from genome-wide association and other genetic association studies

Genes (12):
ACVRL1 BMPR2 CAV1 EIF2AK4 ENG KCNK3 PAH SMAD2 SMAD9 TBX4 TGFB1 THBS1

Set: Familial Pulmonary Arterial Hypertension
Link: https://www.disgenet.org/browser/0/1/0/C1701939
